# RORA (RAR related orphan receptor A)

Organism: Homo sapiens
Source: ChEA3 tissue library, lung
Content: genes co-expressed with the factor in samples of this tissue

Co-expressed genes (300):
RASGRP1, PTGER4, TSC22D3, RHOH, PRDM1, PIK3IP1, CYTIP, CDC14A, CCSER2, ITK, BTG1, ZNF831, SYTL3, FYN, P2RY10, CDC42SE2, FOXO1, IKZF1, PPP3CC, PIK3R1, CD28, CD5, MGAT4A, CD96, LRRC8C,
ITPKB, NFATC2, PRKCH, HERPUD2, RASSF5, TOMM20P2, CD69, PPP1R16B, DUSP2, ICOS, KMT2E, ZFP36L2, CXCR4, GNG2, PBX4, SMAP2, KLHL28, ACAP1, ARAP2, SH2D2A, DEF6, PARP8, LY9, IL12RB2, ARID5A,
INPP5D, IL7R, TNFSF8, ZC3HAV1, IL21R, FNBP1, SARAF, SKAP1, PTPRC, TRAT1, CD40LG, BATF, PTPN22, DENND1C, ELF1, TNFRSF1B, STAT4, IL10RA, CYLD, HECA, CTLA4, CYFIP2, MAP4K1, PRKCQ, RASAL3,
CAMK4, SLAMF1, BMAL1, NSMCE3, CEP85L, RCAN3, CCNH, PNRC1, LCP1, TERF2IP, KCNA3, STK17A, PLCL2, PIM1, CD6, PITPNC1, RP11-75L1.2, SNAI3, RNF166, CBLB, RUNX3, GFI1, ITM2A, ITGA4, CORO7,
ITPRIPL1, ARHGAP25, MYO1G, ARL4C, GABPB1, GPR171, CYTH1, CD3E, RSBN1, SELPLG, LEPROTL1, RGS1, EVI2A, RASSF1, ADGRE5, TBX21, CLEC2D, CD48, SP140, ARHGEF3, BCL11B, APBB1IP, TAP1, RAB8B, CREM,
IPCEF1, PHF1, CRTAM, PPP2R5C, ZAP70, ITGAL, SIAH2, CNOT6L, CD53, IL2RG, KLF6, P2RY8, PSTPIP1, STAT5A, STK4, RP11-23J18.1, RP11-705C15.2, SH2D1A, SCML4, DUSP10, CREBRF, ORAI1, EOMES, TRGC1, LEF1,
ARHGAP9, MATK, ANKRD44, PDE4B, LCK, SLA, CASP8, BTN3A1, NLRC3, FAS, HLA-C, SOCS1, RP11-61L23.2, PYHIN1, SESN1, ISG20, TRBC1, RCSD1, LIME1, PTPN4, RHBDD2, GPBP1, S1PR4, SAMD3, ZNF394,
TANK, GNA13, DUSP1, TNFSF14, THEMIS, TRAV8-4, KIF21B, ADORA2A, LAX1, HLA-B, CD247, PRKX, CLEC2B, RASA2, DOCK10, C21orf91, ARHGAP15, JAKMIP1, CCR6, TRAV8-2, FKBP11, DNAJB1, AOAH, MSL2, TRBC2,
NCR3, TMC8, ITGB7, TAGAP, TGFBR3, NLRP6, CRLF3, TRGC2, LPAR2, MPZL3, FGD3, MCOLN2, PTGER2, IL16, SNX20, CXCR6, LTB, PDCD1, EVI2B, STK10, PTPN7, ERN1, RAC2, TENT5C, GPR65,
TRAF3IP3, NELL2, PREX1, RP11-1094M14.8, SPATA13, KLRB1, TNFAIP3, PTGDR, TRAV2, AC125232.1, NR3C1, GYPC, STAT5B, RGS14, GATA3, PDE3B, GPRIN3, ZNF800, ID2, IRF4, FCMR, ARHGAP45, UBASH3A, ARHGDIB, RNF125,
CD2, LAG3, CD7, GIMAP7, TXNIP, ARHGAP30, TRBV20-1, PEBP1P3, NLRC5, TBC1D10C, RBL2, PIK3R5, GPR183, JAK1, LPXN, GBP2, HCLS1, GIMAP4, STK17B, MEI1, DEDD2, GAB3, JAK3, AKNA, OXNAD1,
KLRK1, EMB, RAB39B, WIPF1, SASH3, ELMO1, APOBEC3H, TRGV10, NIBAN1, GPR174, CELF2, IL27RA, ATF7IP, TRAV1-2, IL18RAP, CLK1, AC013264.1, CST7, CD37, CCDC69, HBP1, IL2RB, SP100, SIDT1, TRAC
